Organism: Homo sapiens
Source: Harmonizome dataset GO Biological Process Annotations 2023
Set type: biological process
Association: gene-biological process associations from curated gene annotations
Measurement: association by literature curation

Genes (15):
EPM2AIP1 PTH IGF2 IRS2 IRS1 AKT2 IGF1 INS PPP1R3E AKT1 SORBS1 PHKG2 DYRK2 GCK INSR

Set: positive regulation of glycogen metabolic process
Any process that activates or increases the frequency, rate or extent of the chemical reactions and pathways involving glycogen. (Gene Ontology, GO_0070875)
Link: http://amigo.geneontology.org/amigo/term/GO_0070875
